Organism: Rattus norvegicus
Source: Rat Genome Database disease ontology annotations
Evidence codes: ISO sequence orthology; ISS sequence or structural similarity

Genes annotated directly (1):
- Fan1 (FANCD2 and FANCI associated nuclease 1): ISO from OMIM; ISO from ClinVar PMID:16199547; ISS from MouseDO

Disease: karyomegalic interstitial nephritis
An interstitial nephritis characterized by nephritis, interstitial fibrosis, and enlarged and atypical tubular epithelial cell nuclei that has material basis in homozygous or compound heterozygous mutation in the FAN1 gene on chromosome 15q13.3.
Identifier: DOID:0060911
Synonyms: FAN1-RELATED CONDITION; KIN; KMIN
Parent terms: is a autosomal recessive disease; is a interstitial nephritis
